Organism: Mus musculus
Source: SMPDB, Enrichment Map gene sets
Note: members projected from human orthologs

Genes (8):
Gale Galk1 Galt Gck Pgm1 Ugdh Ugp2 Uxs1

Pathway: Galactosemia III
Identifier: SMP0000496
